Phenotype: chemosensory behavior variant
Species: Caenorhabditis elegans
Database: WormBase phenotype annotations
Description: Variations in behavior that is dependent upon the sensation of chemicals, compared to control.
Identifier: WBPhenotype:0001049
Parent terms: is a organism behavior variant
Child terms with annotated genes: chemosensory response variant (251); chemosensation variant (11); pheromone behavioral response variant (2)

Genes whose perturbation gives this phenotype (7):
- dcar-1 (G-protein coupled receptors family 1 profile domain-containing protein): (allele) WBPaper00040441
- eat-4 (Major facilitator superfamily (MFS) profile domain-containing protein;putative vesicular glutamate transporter eat-4): (allele) WBPaper00048845
- egl-3 (Neuroendocrine convertase 2): (allele) WBPaper00048845
- gcy-28 (Receptor-type guanylate cyclase gcy-28): (allele) WB:WBVar00251814
- heri-1 (Chromo domain-containing protein): (allele) WBPaper00048845
- rgs-3 (RGS domain-containing protein;Regulator of G-protein signaling rgs-3): (allele) WBPaper00048845
- str-217 (G-protein coupled receptor str-217): (allele) WBPaper00055312

Further genes annotated to more specific terms (254):
21ur-5298, aaim-1, adp-1, age-1, akt-1, apl-1, arr-1, atp-3, avr-14, avr-15, bas-1, basl-1, C32C4.16, C42D8.13, casy-1, cat-1, cat-2, cat-4, cbp-1, cdkr-3, ceh-36, ceh-48, che-1, che-10, che-11,
che-12, che-13, che-14, che-15, che-16, che-2, che-3, che-6, che-7, ckk-1, cln-3.2, cmd-1, cng-1, cng-3, ctbp-1, daf-10, daf-11, daf-12, daf-16, daf-18, daf-19, daf-2, daf-22, daf-25, daf-41,
daf-6, daf-7, dat-1, dgk-1, dhs-1, DL2.1, DL2.2, dnj-14, dop-1, dop-2, dop-3, dos-1, dos-2, dyf-1, dyf-11, dyf-13, dyf-17, dyf-18, dyf-2, dyf-3, dyf-4, dyf-5, dyf-6, dyf-7, dyf-9,
eat-3, egl-10, egl-19, egl-30, egl-32, egl-4, egl-9, egli-1, eos-1, eos-2, exoc-7, exoc-8, exp-1, F10C2.10, F10C2.3, F26D11.17, fipp-1, flp-20, frh-1, fzo-1, gcy-1, gcy-14, gcy-22, gcy-27, gcy-33,
gcy-34, gcy-4, gcy-6, glit-1, glp-1, glr-1, glr-2, glr-7, glt-7, goa-1, gpa-3, gpb-1, gpc-1, gpc-2, grk-1, grk-2, H01G02.4, hif-1, hlh-15, hlh-17, hlh-28, hlh-29, hpo-8, hsd-2, hsp-90,
hyls-1, ins-1, inx-19, itr-1, K01A2.12, kap-1, kars-1, kvs-1, lag-2, let-60, lgc-54, lim-4, lin-12, lin-45, lst-1, lsy-6, mdss-1, mec-1, mec-2, mec-4, mec-8, mek-2, mihp-1, mksr-2, mod-1,
mod-5, mor-1, mor-2, mpk-1, mps-1, mps-2, mps-3, myrf-1, ncs-1, neg-1, nhr-27, nhx-5, nhx-8, nlg-1, nmgp-1, nmr-1, npr-1, npr-19, nrf-5, nsy-1, ntc-1, ntr-1, ocr-2, odr-1, odr-10,
odr-2, odr-3, odr-4, odr-5, odr-6, odr-7, odr-8, olrn-1, osm-1, osm-10, osm-11, osm-12, osm-3, osm-5, osm-6, osm-7, osm-8, osm-9, osr-1, oxi-1, pbo-4, pde-1, pde-2, pde-3, pde-5,
pdk-1, pkc-1, plc-1, pmp-4, ptc-1, ptl-1, qua-1, R13H8.3, R13H8.4, R13H8.5, R13H8.6, rab-3, rgs-2, rict-1, rpi-2, sax-3, scc-2, selt-1.1, ser-1, ser-5, ser-7, sgo-1, sinh-1, skn-1, slo-1,
sls-2.5, snx-3, sprr-2, str-2, tax-2, tax-4, tax-6, tba-5, tbb-4, tph-1, ttx-7, uba-5, unc-44, unc-53, unc-7, unc-79, unc-80, unc-86, vab-3, vha-6, vps-54, W02B3.8, wdr-60, Y105E8B.17, Y18D10A.28,
Y48G1A.8, ZK1290.18, ZK507.7, ZK507.t1
